Organism: Macaca mulatta
Source: Gene Ontology annotations
Aspect: molecular function
Evidence codes: IEA electronic annotation

Genes annotated directly (2):
- SLC25A13 (solute carrier family 25 member 13): enables, IEA
- SLC25A12 (solute carrier family 25 member 12): enables, IEA

GO term: 3-sulfino-L-alanine: proton, glutamate antiporter activity
Enables the transfer of a solute or solutes from one side of a membrane to the other according to the reaction: 3-sulfino-L-alanine (cysteinesulfinate) (out) + H+(in) + L-glutamate(in) = 3-sulfino-L-alanine(in) + H+(out) + L-glutamate(out).
Identifier: GO:0000514
Parent terms: is a sulfur amino acid transmembrane transporter activity; is a dicarboxylic acid transmembrane transporter activity; is a proton transmembrane transporter activity; is a neutral L-amino acid transmembrane transporter activity; is a modified amino acid transmembrane transporter activity; is a amino acid:monoatomic cation antiporter activity
